lymphoid cell
Homo sapiens, TISSUES (Jensen lab), knowledge channel; confidence from 1 to 5

Any of the cells responsible for the production of immunity mediated by cells or antibodies and including lymphocytes, lymphoblasts, and plasma cells. Cells derived from stem cells of the lymphoid lineage: large and small lymphocytes, plasma cells.

Identifier: BTO:0001096
Parent terms: part of lymphoid tissue
Child terms with annotated genes: lymphocyte (474)
Aspect: BrendaTissueOBO

Genes annotated directly: confidence 4, UniProtKB-RC (474):
PON1, NHERF1, CEP78, NCR2, CCL4, IPO5, MT-CYB, OAS1, CCNO, MAP2K1, XPR1, SNTB1, EIF5B, MYO9B, AIF1, ABI1, CLASP2, LTB, PRKAR1A, MPHOSPH6, H2AC20, ARHGDIB, E9PJC4_HUMAN, GMPR2, RBM25,
PARD6A, KIF2C, IL17RA, SKAP2, PGRMC1, PRF1, SDCCAG8, SORL1, USP14, PTPN2, ITGAE, CHAT, PTPN11, ENO1, SLAMF8, MYO1F, NFIL3, RBM17, HDAC1, IGF2R, LPA, DLGAP5, MAL, COG4, RSL1D1,
CFLAR, CEP290, MECP2, AXIN2, EXOSC10, RFXANK, ABCB10, GZMA, TNFRSF10D, PTK2, BIN2, VPS13A, CDX2, APBB1IP, CCL3L1, HNRNPD, IL17A, SIGMAR1, TRPV2, CD82, IL37, TP73, LDHB, S1PR5, CHAF1B,
MATR3, TUBB3, STRIP1, ITGB2, AAK1, FKBP4, EDRF1, CCL3, HNRNPA1, SIRPG, THRAP3, TRIM28, ILF3, TFAM, KIAA0586, STAMBP, CD44, MDH1, SP110, RBM14, DMTN, IL13RA1, KIR3DL1, PCSK5, TPP2,
CASP8, FCGR2B, CEP57, IFNA21, OXA1L, MTREX, MKNK1, PLCG2, RBM14-RBM4, PTCRA, RYR3, CD99, CD8B, VPS13B, IL12RB2, LCP1, FAT1, CROCC, TYR, GLA, CXCR5, CAVIN2, H0Y2Z6_HUMAN, CEP43, VSIR,
DOK4, ALDH6A1, FAAP100, MS4A1, NCOA6, HDGF, TMEM40, ZBP1, TRAIP, IFT81, UTP18, HP1BP3, MCM2, I3L1I5_HUMAN, SIPA1, BMF, STAM, GPX3, SH2D2A, ICOSLG, AP1M1, APAF1, EDC4, SNRNP200, CD59,
VIM, PTPRCAP, LCK, CEP164, N4BP2, CASP9, POU2AF1, CASP7, CTR9, ABCB9, CCDC86, ITPR1, FAF2, CRLF2, TSC22D3, CEP72, TMPO, CD2BP2, SP3, FLVCR1, PIP4P1, YIF1A, BAG1, PLCG1, IL10,
NSFL1C, EIF4A3, PLEC, TRAF3, HMGA1, RACK1, CCNK, ARHGDIA, STIM1, YWHAQ, FOXM1, MYH9, SULT1A4, VCPKMT, CFL1, PPP1R12A, NFATC4, POLE, PCBP1, TNFSF11, CEBPG, PPIL2, TLE5, CEP68, URB1,
FAS, LGALS1, GTF2H2, ZC3H18, PRORP, IFI16, KIR2DL3, CRACR2B, CCHCR1, CCNY, CHST15, CORO1A, GLG1, THOC1, LRCH3, TESPA1, SELL, FANCA, CD5, ATXN7, HMGN1, RPS6KA3, A8K854_HUMAN, FPGS, SORT1,
DUT, AHNAK, RALGPS2, SF1, CCL3L3, GZMK, RASGRP1, GATA3, H3BPM9_HUMAN, THUMPD1, SLAMF1, RPS11, RPL4, CCNG2, JPT1, HNRNPU, IFNA17, TPI1, ALMS1, SBF1, NXF1, OPRL1, IL13, FGFBP2, CSF1,
LSP1, SNRNP27, RO60, TOP2B, SERPINA1, LILRB1, USP4, HSP90AA1, HNRNPC, KIF4A, OTUD7B, DRP2, PPP1R8, TSPAN7, PSIP1, LSM14A, TRAF2, CASP6, LMNB2, G3BP1, HSPA4, CEP76, KCNA3, HAUS2, S100A9,
BRD7, BCL2A1, WAS, IL18BP, CLEC2D, CXCR4, STAMBPL1, HBB, SMAD6, MPHOSPH9, RIPK3, CHKB, XPNPEP1, ACTN4, PPIG, ZFYVE19, PTPN7, BIN1, CEP131, SAFB2, MPHOSPH8, PREP, LPAR3, SULT1A3, EEF1D,
RAPH1, SH3KBP1, TM9SF1, ADRA1A, PSMA3, CHUK, E2F3, ZNF43, FYN, CRNKL1, CDK5RAP2, DNAJC17, AGTR1, HUS1, IRF2, RFXAP, CTLA4, PTGES3, ARHGAP45, TCF4, NDFIP2, SOX6, CMC4, GZMB, FN1,
MKKS, NRTN, NFATC1, SLF2, RIPOR2, ACIN1, KAT5, SMC3, KTN1, AHCTF1, SSNA1, LRRFIP2, STK10, FOLR1, MSX1, GRM3, NELFE, SDCBP, PDS5B, SAMHD1, SF3A1, RFX5, CEP135, GRB2, TCEA1,
TRIM21, CAP1, WIPF1, LIG1, DOCK2, C9orf78, TSC2, KDM2A, SASS6, KBTBD8, MTCP1, ACTR3, SPN, CD14, CHEK2, CCP110, SF3B2, APC, TLX1, HAUS4, RNF41, DGLUCY, GPSM1, SRRM1, CASP3,
TNFRSF18, SRSF9, IL23R, RCSD1, IDS, CD244, EGR3, NAIP, PRPS1, VDAC1, CEP192, UBA52, AP2B1, RALY, NUMA1, CASP10, NFATC3, THNSL2, ARHGEF39, ATR, FMNL1, PNN, EPN1, ENAH, HGD,
OFD1, FANCD2, TSC1, RPS21, SLBP, MAP3K2, SH3BP1, IWS1, SLC7A5, MAP2K6, UBE2D2, NFAM1, IL33R, SEMA4D, RELB, NFKBID, GSTM4, IRAK3, PLXDC2, CD226, NLRP1, FLNA, HERC6, CEP70, COX6B1,
MAP3K8, CAPZA1, FASTK, RCC2, BRD8, CHD2, OSM, RNF19B, CD28, SMARCC2, REV1, CEP350, NR1D2, NLK, FLT3, PTPRC, MAP4K5, GP1BB, SLC35A2, HIRIP3, PRKCSH, EPB41L2, VIPR2, TOMM40, CD47,
LARP4B, FNBP1, HLA-DRB1, BCLAF1, PLEK, ITGB7, NUCKS1, NEK2, TRMO, MACROD1, CEP63, EVL, SCAF11, CD99L2, ALDH5A1, DGKA, CD1A, TCFL5, HMGN2, TPD52L2, HDAC3, IL1R1, TCF7, KIR2DL1
